Relations of Homo sapiens ZNF502 in curated interaction databases, through Pathway Commons

ZNF502 interacts with HNF1A (BIND) [PMID 14988562]; HNF4A (BIND) [PMID 14988562]; RNF4 (BioGRID) [PMID 29180619]; TLX2 (IntAct/BioGRID) [PMID 20211142]; TRAF1 (IntAct/BioGRID) [PMID 25416956, 31515488, 32296183].